Organism: Mus musculus
Source: Mouse Genome Informatics, Mammalian Phenotype annotations of single-gene genotypes

Genes whose perturbation gives this phenotype (4):
- Rora (RAR-related orphan receptor alpha): Rora<sg>/Rora<sg> PMID:10321020
- Igf1 (insulin-like growth factor 1): Igf1<tm1Arge>/Igf1<tm1Arge> PMID:12591604
- Ndufs4 (NADH:ubiquinone oxidoreductase core subunit S4): Ndufs4<tm1.1Rpa>/Ndufs4<tm1.1Rpa> PMID:22653057
- Tbr1 (T-box brain transcription factor 1): Tbr1<tm1Jlr>/Tbr1<tm1Jlr> PMID:9883721

Phenotype: abnormal olfactory bulb external plexiform layer morphology
any structural anomaly of the part of the olfactory bulb, lying superior to the mitral cell layer and inferior to the glomerular layer, which is mostly neuropil composed almost entirely of mitral and tufted cell dendrites, granule cell dendrites and their synaptic inputs
Identifier: MP:0009947
Synonyms: abnormal olfactory bulb EPL morphology
Parent terms: is a abnormal olfactory bulb layer morphology
Child terms with annotated genes: abnormal olfactory bulb tufted cell morphology (1)
